Organism: Homo sapiens
Source: Harmonizome dataset COSMIC Cell Line Gene Mutation Profiles
Set type: cell line
Association: gene-cell line associations by mutation of gene in cell line
Measurement: gene mutation by data aggregation

Genes (2016):
A2ML1, A4GNT, AADACL2, AARSD1, ABCA1, ABCA13, ABCA5, ABCA9, ABCB1, ABCB10, ABCB5, ABCC1, ABCC10, ABCC3, ABCC9, ABCD4, ABCF2, ABHD3, ABL1, ABL2, ABLIM1, ABTB2, ABTB3, ACADM, ACAN,
ACE, ACO1, ACOX2, ACP4, ACR, ACSBG1, ACSM5, ACTL6B, ACTN2, ACTR3, ACTRT1, ADAM11, ADAM17, ADAMTS12, ADAMTS3, ADAMTS5, ADAMTS6, ADAP1, ADAT3, ADCK1, ADCK5, ADCY8, ADD1, ADGB, ADGRA1,
ADGRB1, ADGRB3, ADGRE1, ADGRE3, ADGRF3, ADGRG4, ADGRG7, ADGRL2, ADGRL3, ADRA1A, ADRA1D, AEBP1, AEBP2, AFMID, AGAP1, AGAP6, AGBL3, AGMO, AGXT2, AHNAK, AHNAK2, AHRR, AHSP, AK3, ALAS2,
ALDH16A1, ALG13, ALG1L1P, ALOX15, ALOX5, ALPK2, ALX1, AMACR, AMBP, AMDHD2, AMIGO3, AMPH, AMY2B, ANAPC1, ANAPC10, ANGPT2, ANGPTL2, ANK1, ANK2, ANK3, ANKK1, ANKMY1, ANKRD13D, ANKRD18A, ANKRD24,
ANKRD26, ANKRD30A, ANKRD30B, ANKRD35, ANKRD44, ANKS1A, ANKS1B, ANO2, ANO4, ANO5, ANTXR1, AOC2, AP1B1, AP1S2, AP2A1, APBA2, APOB, AQR, ARFGEF2, ARHGAP17, ARHGAP22, ARHGAP32, ARHGAP35, ARHGAP39, ARHGAP45,
ARHGAP5, ARHGAP8, ARHGEF10, ARHGEF17, ARHGEF40, ARHGEF6, ARHGEF7, ARHGEF9, ARID1A, ARID1B, ARID3A, ARID3B, ARL5C, ARMC3, ARMCX2, ARSI, ARSK, ART1, ART3, ART5, ASAP3, ASB10, ASB18, ASB3, ASB5,
ASH2L, ASIC1, ASIC2, ASIC4, ASNSD1, ASPG, ASPRV1, ASXL1, ASXL3, ASZ1, ATAD1, ATAD2B, ATAD3B, ATAD5, ATCAY, ATG9A, ATG9B, ATM, ATMIN, ATP11A, ATP13A2, ATP13A4, ATP1A3, ATP4A, ATP4B,
ATP8B4, ATP9B, ATRN, ATRNL1, ATXN7L1, AXDND1, AXIN1, B3GAT1, B3GAT2, B4GALNT2, BAIAP2L2, BANK1, BARHL1, BARX2, BAZ1B, BBS10, BCAN, BCKDHB, BCL11B, BCL2L14, BCLAF1, BDKRB1, BEX1, BFSP2, BICD2,
BIN1, BIRC3, BLNK, BLTP1, BLTP2, BLZF1, BMP1, BMS1, BNC1, BNC2, BRD1, BRD10, BRD9, BRDT, BRINP3, BSN, BTBD7, BTN2A2, BTNL8, BTNL9, BUB1, C1QC, C1QL1, C1QTNF3, C1QTNF8,
C9, CACNA1C, CACNA1E, CACNA1G, CACNA1I, CACNA1S, CACNA2D3, CADM2, CADM3, CAGE1, CALHM1, CAMK1D, CAMK1G, CAMK2B, CAMK2D, CAMTA1, CAMTA2, CAPN13, CARD14, CARD17P, CARF, CASS4, CATSPER4, CATSPERT, CBLB,
CBLIF, CBS, CBX2, CCAR1, CCDC134, CCDC137, CCDC148, CCDC157, CCDC175, CCDC60, CCDC63, CCDC66, CCDC7, CCDC73, CCDC77, CCDC8, CCKAR, CCL1, CCL27, CCNJL, CCNY, CCNYL2, CCZ1, CD101, CD160,
CD163L1, CD1C, CD302, CD40LG, CD6, CD82, CDC27, CDC42BPA, CDCA7L, CDH12, CDH15, CDH18, CDH20, CDH23, CDH6, CDH7, CDH8, CDHR1, CDHR2, CDHR5, CDK11B, CDK20, CDON, CDRT15, CDV3,
CDYL2, CEACAM16, CECR2, CELF2, CELSR2, CEMIP2, CENPE, CEP135, CEP164, CEP250, CEP68, CERCAM, CERK, CERKL, CERS4, CETP, CFAP100, CFAP36, CFAP44, CFAP46, CGAS, CHCHD1, CHD5, CHD7, CHIA,
CHL1, CHRNG, CHST8, CIITA, CILP, CILP2, CIMIP2B, CITED2, CLASP2, CLASRP, CLCA4, CLCN1, CLCNKB, CLDN10, CLEC12A, CLEC18B, CLEC4A, CLGN, CLINT1, CLIP3, CLK2, CMKLR2, CMTM3, CMYA5, CNNM4,
CNPY4, CNTN5, CNTNAP2, CNTNAP5, COG5, COL11A1, COL12A1, COL16A1, COL18A1, COL1A2, COL22A1, COL24A1, COL2A1, COL4A6, COL6A2, COL6A3, COL6A6, COL8A1, COL9A1, CORIN, CORO7, CPAP, CPB1, CPEB3, CPN2,
CPNE4, CPNE8, CPT1B, CPT1C, CR1L, CRB1, CREM, CRHR1, CRMP1, CRYBB1, CRYBG3, CRYGN, CRYZL1, CSE1L, CSK, CSMD1, CSMD2, CSMD3, CSPG4, CSPP1, CST11, CST7, CTNNA2, CTNNA3, CTRL,
CTSG, CTSZ, CUBN, CUL2, CUL4B, CUX1, CWC27, CWH43, CYFIP2, CYP11B2, CYP2C19, CYP2D6, CYP4A11, CYP4F12, CYP4F3, DAB2, DACH2, DACT1, DAXX, DBH, DCAF8, DCDC1, DCHS2, DCK, DCST2,
DCX, DDX12P, DDX17, DDX39A, DDX54, DDX56, DDX59, DDX60, DEGS1, DENND1B, DENND4A, DENND6B, DGKG, DGKH, DGKI, DGKQ, DHDDS, DHRS1, DHX8, DIP2A, DIPK1B, DIS3L, DISP1, DISP2, DISP3,
DKKL1, DLG1, DLG4, DLG5, DLGAP2, DLL3, DLX2, DMBT1, DMD, DMPK, DMRTB1, DMTF1, DMWD, DNAH11, DNAH2, DNAH5, DNAH6, DNAH8, DNAH9, DNAJA1P5, DNAJB1, DNAJB8, DNASE1L3, DND1, DNMT1,
DOCK5, DOCK8, DOK3, DOK7, DOLK, DOP1A, DPEP1, DPF3, DPP10, DPP6, DRC2, DRC9, DRD3, DSP, DST, DTHD1, DUS3L, DYNC1H1, DYNC1I1, DYSF, DZIP1L, EBF1, ECT2L, EDARADD, EFCAB5,
EFCAB6, EGFR, EIF1, EIF2AK3, EIF4A1, EIF4A2, EIF4E1B, EIF4E2, ELFN1, ELMO1, ELOA2, EML6, ENO4, ENTPD1, ENTPD8, ENTREP2, ENTREP3, EP400P1, EPB41L1, EPB41L5, EPHA3, EPHA4, EPHA5, EPHA6, EPHB6,
EPN3, EPRS1, EPS8L1, ERBB2, ERBB3, ERC2, ERF, ERRFI1, ESRRG, ESYT3, EVC, EVI5, EXD2, EXOC2, EXOC3L4, EXOC6B, EXOSC9, FABP12, FAM131B, FAM135B, FAM13C, FAM151A, FAM153B, FAM153CP, FAM167A,
FAM168B, FAM171B, FAM181A, FAM219B, FAM78B, FANCC, FANCF, FAP, FAR2, FASTKD4, FAT3, FAT4, FBLN1, FBLN5, FBN1, FBN2, FBXL19, FBXL20, FBXL5, FBXL7, FBXO3, FBXO41, FBXO47, FBXW7, FCGBP,
FCHSD2, FCN1, FER, FER1L5, FER1L6, FFAR3, FGD3, FGF12, FGF13, FGF22, FGFR4, FGFRL1, FGG, FGR, FHAD1, FIG4, FIGN, FIGNL1, FLG, FLG2, FLNC, FLRT2, FLYWCH1, FMN2, FMNL3,
FMO6P, FN3KRP, FOLH1B, FOSB, FOXL1, FOXP2, FPR2, FRAS1, FREM2, FRG2C, FRMPD1, FRMPD2, FSCN3, FSHR, FTH1P19, FTMT, FUT4, FXYD1, GABRA2, GABRA3, GABRA5, GABRA6, GABRG2, GAD2, GALNT13,
GALNT8, GARIN3, GARIN6, GARRE1, GAS1, GAST, GATM, GBA2, GBF1, GBP5, GBP6, GCC2, GCK, GCM2, GCNT3, GDI1, GEMIN4, GEMIN6, GH1, GHDC, GIGYF2, GIMAP1, GJC1, GLDC, GLI1,
GLI3, GLP2R, GLUD2, GLYATL3, GMDS, GMPR2, GNE, GOLGA6L10, GON4L, GP2, GPATCH11, GPBP1L1, GPC3, GPC5, GPER1, GPLD1, GPNMB, GPR137, GPR15, GPR158, GPR26, GPR37, GPR55, GPR61, GPX5,
GRAMD1C, GREM1, GRIA2, GRID1, GRIK2, GRIK5, GRIP2, GRK2, GRM3, GRM5, GRM6, GRM7, GTF2A2, GUCY1B1, GUCY2D, GUCY2F, GUSB, GYS2, GZMM, H2BC1, HACL1, HAMP, HAT1, HAUS6, HBE1,
HCN1, HDDC2, HDHD5, HEATR5A, HEATR6, HECW1, HELZ, HELZ2, HENMT1, HEPH, HERC1, HERC2, HEYL, HGS, HHIPL2, HHLA1, HIF1A, HIF3A, HK2, HKDC1, HLA-A, HLA-C, HLF, HMGA2, HMGB1P1,
HMGCS1, HMOX1, HNF4G, HOOK2, HOXA2, HOXA3, HOXB13, HOXD8, HPS3, HPSE, HR, HRNR, HSPA12A, HSPB6, HSPG2, HTR1E, HTR7, HTT, HYCC2, HYDIN, IFI16, IFIH1, IFIT2, IFNB1, IFT140,
IFT56, IGF1R, IGF2BP2, IGHMBP2, IGSF22, IL10RB, IL16, IL17RC, IL18RAP, IL1R2, IL36R, ILDR2, IMPDH1, INPP4A, INPP4B, INPPL1, INSC, INSM1, INSYN2A, INSYN2B, INVS, IPO5, IPO7, IPO8, IQGAP1,
IQGAP2, IQSEC3, IQUB, IRF9, IRS1, IRX6, ISLR, ISM2, ITGA1, ITGA2, ITGA2B, ITGAD, ITGAX, ITGB1, ITGB3, ITGB4, ITGBL1, ITIH4, ITK, ITLN2, ITM2A, ITPK1, ITPKB, ITPKC, ITPRID1,
JCAD, JKAMP, JMJD7, JMJD7-PLA2G4B, JPH1, KANSL3, KASH5, KCNA1, KCNB1, KCND1, KCND2, KCNH1, KCNH4, KCNJ1, KCNJ12, KCNJ8, KCNK2, KCNMA1, KCNN1, KCNN3, KCNT2, KCTD14, KDM5B, KEAP1, KIAA0513,
KIAA1549, KIAA1586, KIAA1614, KIAA1671, KIAA2013, KIF13A, KIF19, KIF23, KIF24, KIF26A, KIF2B, KIF4B, KIF7, KIRREL2, KL, KLC3, KLHDC3, KLHDC7B, KLHL14, KLHL21, KLHL42, KLK1, KLK3, KLK4, KLK8,
KMT2C, KPRP, KRR1, KRT12, KRT3, KRT33B, KRT37, KRT38, KRT40, KRT76, KRTAP1-3, KRTAP10-2, KRTAP10-9, KRTAP16-1, KRTAP19-6, KRTAP4-4, KRTAP9-1, KY, KYAT3, LAD1, LAIR2, LAMA1, LAMA5, LAMB4, LAMC1,
LAMC3, LARGE2, LARP1, LARP4B, LARP6, LATS1, LAX1, LCMT2, LCN10, LCT, LDB3, LDHAL6A, LEKR1, LETM2, LGALS12, LGALS3BP, LGALS9, LGR6, LHCGR, LIAS, LIF, LILRA1, LILRA4, LILRA6, LILRB1,
LILRB2, LILRB3, LIM2, LIMA1, LIMCH1, LIN7C, LINGO2, LIPK, LIX1L, LMBR1, LMNTD1, LMOD2, LMTK2, LMX1A, LNPEP, LONRF1, LPA, LPCAT3, LPIN1, LPIN3, LRBA, LRFN2, LRFN5, LRIT1, LRIT2,
LRP1B, LRP5L, LRP8, LRRC15, LRRC32, LRRC36, LRRC53, LRRC66, LRRC7, LRRIQ1, LRRK2, LRRN2, LRRTM3, LTBP2, LTBP4, LY6H, LYAR, LYPD3, LYPLA1, LYPLA2, LYVE1, LZTS2, LZTS3, M6PR, MAD1L1,
MAEA, MAG, MAGEB1, MAGEB3, MAGEB6, MAGI2, MAGOHB, MAN2A1, MAN2B1, MAN2B2, MAP1LC3B, MAP2K5, MAP3K2, MAPK7, MAPK8IP1, MARCHF6, MARCHF8, MARCO, MARF1, MATN3, MBD3, MCC, MCM5, MCOLN3, MDGA1,
MDGA2, MED13, MED14, MED7, MEGF10, MEIS2, MERTK, MFSD11, MGAT3, MGRN1, MIA3, MINDY4, MIOS, MIOX, MKI67, MKLN1, MMP3, MMP8, MMRN1, MNAT1, MPP2, MPV17, MRC1, MRC2, MRE11,
MROH2A, MROH2B, MROH7, MRPL17, MRPL32, MRPL51, MRPL55, MRPS30, MS4A1, MS4A15, MS4A18, MS4A8, MSH4, MSRB2, MSS51, MTCH1, MTERF4, MTMR12, MTNR1A, MUC12, MUC16, MUC17, MUC19, MUC20, MUC4,
MUC7, MUM1, MUTYH, MVP, MX2, MXRA5, MYCT1, MYH1, MYH13, MYH3, MYH4, MYH6, MYH8, MYLK2, MYO16, MYO18A, MYO18B, MYO3A, MYO7B, MYO9B, MYOM2, MYOM3, MYOT, MYPN, MYT1L,
NAGS, NALCN, NAPRT, NASP, NCK1, NCKAP1L, NCOA1, NCOA4, NCOR2, NDST4, NDUFA5, NDUFV3, NEB, NEK6, NEU4, NEXMIF, NFATC2, NFATC4, NFKBID, NGRN, NHSL3, NID2, NIFK, NIPAL1, NIPBL,
NIPSNAP2, NKPD1, NKX1-1, NLN, NLRP13, NLRP14, NLRP3, NLRP4, NLRP5, NLRP9, NMT1, NMT2, NNMT, NNT, NOAZFP, NOL10, NOL6, NOS1, NOS1AP, NOS2, NOS3, NOSTRIN, NOTCH1, NOVA2, NPAS3,
NPAT, NPDC1, NPFFR2, NPHP4, NPHS1, NPNT, NPR2, NPR3, NPY5R, NR1H4, NR2E1, NR5A2, NRCAM, NRF1, NRG1, NRG2, NRROS, NRXN1, NRXN3, NSG2, NSMCE2, NTN3, NTNG1, NTRK3, NUB1,
NUBPL, NUMA1, NUP205, NUP210, NUP210L, NUTM2D, NUTM2G, NWD1, NXF5, NXPE1, NXPE2, NXPE4, NYAP2, OAS2, OBSCN, OC90, OLFML2B, OPN1LW, OPN5, OPRM1, OR10A2, OR10J5, OR10T2, OR11H1, OR11H4,
OR13C5, OR14C36, OR1L4, OR2A12, OR2A14, OR2A25, OR2AE1, OR2B6, OR2G2, OR2G6, OR2L1P, OR2M5, OR2T12, OR2T2, OR2T27, OR2T33, OR2T35, OR2W3, OR3A3, OR4A13P, OR4A15, OR4B1, OR4C15, OR4C3, OR4C6,
OR4K5, OR4M1, OR4N2, OR4S2, OR51B2, OR51E2, OR51F2, OR52A1, OR52K1, OR56B1, OR5AC2, OR5AN1, OR5AP2, OR5AS1, OR5B12, OR5B17, OR5B3, OR5D16, OR5F1, OR5H2, OR5J2, OR5K4, OR5L1, OR5M3, OR5M8,
OR5T2, OR6B3, OR8H1, OR8H2, OR8H3, OR8J1, OR8J3, OR8K3, OR8U1, OR9A4, OR9G1, OR9Q1, OR9Q2, OSBPL6, OTOF, OTOG, OTUD3, OVCH2, P3H3, PABPC1, PAFAH2, PAGE5, PALLD, PALMD, PANK4,
PAPPA, PAPPA2, PARG, PARP14, PARP4, PARPBP, PAX1, PAX5, PCDH10, PCDH11X, PCDH12, PCDH18, PCDHA2, PCDHA3, PCDHA5, PCDHA6, PCDHAC1, PCDHB11, PCDHB2, PCDHB5, PCDHGA12, PCDHGA5, PCDHGA7, PCLO, PCMTD1,
PCNT, PCOLCE2, PCSK5, PCSK7, PDE1A, PDE1C, PDE3A, PDE4A, PDE4B, PDE4DIP, PDGFRA, PDGFRB, PDILT, PDLIM3, PDLIM5, PDP1, PDPR, PDS5B, PDXDC2P-NPIPB14P, PDYN, PDZD4, PDZRN3, PEAK1, PEG3, PER1,
PEX16, PEX5L, PGD, PGGHG, PGLYRP3, PGR, PHEX, PHF20, PHF20L1, PHKA2, PHKB, PHKG1, PHYH, PIEZO2, PIK3CG, PIK3R3, PIK3R4, PIRT, PITPNM2, PJA2, PKD1, PKD1L1, PKD1L3, PKDREJ, PKHD1,
PKP2, PKP4, PLA2G15, PLAA, PLAG1, PLAU, PLCB1, PLCB3, PLCB4, PLCD3, PLCE1, PLCL1, PLCXD2, PLEK, PLEKHA4, PLEKHA6, PLEKHG6, PLEKHH3, PLEKHM1, PLG, PLOD2, PLPPR4, PLXNA4, PMFBP1, PMP2,
PNPT1, POC1B, POGLUT3, POLL, POLQ, POLR1B, POLR1G, POM121L2, POSTN, POTED, POTEF, POTEG, POTEH, POU2F1, POU5F1B, PPEF2, PPFIA2, PPFIA3, PPIL4, PPP2R2B, PPP4R1L, PRAM1, PRAME, PRAMEF1, PRAP1,
PRB2, PRC1, PRCP, PRDM14, PRDM2, PRDM9, PRDX2, PREX2, PRH1, PRIMPOL, PRKACG, PRKCG, PRKCZ, PRKD1, PRKD2, PRM2, PROX1, PRPF39, PRPF8, PRR14, PRR14L, PRR23B, PRR5-ARHGAP8, PRRC2B, PRRC2C,
PRSS1, PRSS16, PRSS2, PRSS35, PRSS48, PRUNE2, PSAT1, PSG6, PSG8, PSG9, PSKH2, PSMB11, PSMD1, PTCHD3, PTGES3L-AARSD1, PTN, PTPN13, PTPN3, PTPRD, PTPRE, PTPRS, PTPRT, PTPRZ1, PTTG1IP, PTX3,
PUF60, PUS7, PWWP2B, PWWP3B, PXDNL, PXK, PZP, QTRT2, R3HDML, RAB11FIP5, RAB38, RABGGTB, RACGAP1, RAI1, RALA, RALBP1, RASGRF1, RASGRP3, RB1, RBM19, RBMX2, RBMXL3, RBP2, RBP3, RBSN,
RC3H2, RCC2, RCCD1, RCN3, RCSD1, RDM1, RECQL5, REG1A, REM2, RETNLB, RETSAT, REV1, REV3L, RFPL1, RFPL2, RFPL3, RFPL4A, RFWD3, RFX1, RFX3, RGL4, RGPD4, RGS22, RGS5, RGS9,
RHCG, RHOF, RIMS2, RIPOR2, RIT1, RMDN3, RMI1, RNF103, RNF111, RNF152, RNF157, RNF213, RNPEP, ROBO1, ROBO2, ROBO3, ROBO4, ROCK1, ROCK2, RPAP1, RPGR, RPIA, RPL23, RPL26L1, RPL3L,
RPL7L1, RPN2, RPRM, RPS4XP21, RPS6KC1, RRP1, RSF1, RSPH6A, RTL9, RTN1, RTTN, RUMY2, RUNDC3A, RUNX1T1, RYR1, RYR2, RYR3, S100Z, SAA4, SACK1D, SACK1F, SACS, SAE1, SALL2, SANBR,
SARDH, SASH1, SASS6, SATL1, SAV1, SCAF11, SCG2, SCMH1, SCN10A, SCN1A, SCN4A, SCN5A, SCN9A, SCNN1A, SCPEP1, SCRIB, SCTR, SCUBE1, SDC1, SDHA, SDHC, SDK2, SDR16C5, SEC14L4, SEC23IP,
SEC31A, SEC62, SECISBP2L, SEL1L2, SELE, SEMA3D, SEMA5A, SEPHS2, SEPTIN14, SEPTIN3, SERINC3, SERPINA11, SERPINA12, SERPINA2, SERPINA5, SERPINA9, SERPING1, SETD2, SETD3, SETDB2, SFRP5, SH2D6, SH3PXD2B, SHANK1, SHARPIN,
SHCBP1, SHROOM4, SIDT1, SIGLEC12, SIL1, SIMC1, SIPA1L1, SIRPA, SIRPB1, SIRPG, SIX5, SKAP1, SLC10A2, SLC10A7, SLC12A1, SLC12A7, SLC13A5, SLC17A6, SLC1A6, SLC20A2, SLC22A2, SLC22A6, SLC22A8, SLC23A2, SLC24A4,
SLC25A11, SLC25A41, SLC25A48, SLC27A1, SLC28A3, SLC29A4, SLC2A10, SLC2A6, SLC30A10, SLC30A6, SLC30A8, SLC30A9, SLC35G2, SLC36A3, SLC37A1, SLC38A12, SLC41A3, SLC44A5, SLC46A2, SLC46A3, SLC4A11, SLC4A3, SLC4A8, SLC5A10, SLC5A9,
SLC67A2, SLC6A18, SLC6A3, SLC6A9, SLC75A1, SLC7A2, SLC7A4, SLC7A8, SLC8A1, SLC8B1, SLC9A6, SLC9A9, SLC9C2, SLCO1B7, SLCO3A1, SLCO4A1, SLFN11, SLIT1, SLITRK1, SLITRK2, SLITRK4, SMARCA2, SMC3, SMCR8, SMG1,
SMG7, SMPD4, SMTN, SNAI2, SNRNP200, SNRNP35, SNTG1, SNX10, SNX14, SNX15, SNX19, SORCS1, SORCS3, SORL1, SOS2, SP2, SPAG17, SPAG5, SPATA31D1, SPATA31D4, SPATS1, SPC25, SPEF2, SPEG, SPON1,
SPRED1, SPTA1, SPTBN1, SRGN, SRP72, SRPK2, SRRM1, SRSF11, SRSF4, SSH1, SSRP1, SSTR1, SSTR2, ST6GAL2, ST6GALNAC5, STAB2, STC2, STEAP3, STK17B, STON1, STON1-GTF2A1L, STON2, STRIP2, STX12, STXBP5L,
STYX, SULF2, SULT1E1, SUPT5H, SV2A, SVEP1, SVIL, SYCE1L, SYCN, SYMPK, SYN1, SYNE1, SYNE3, SYNGR4, SYT6, SYT9, SYTL3, TAAR5, TACC1, TACC2, TAF6L, TANC2, TAS1R2, TAS2R46, TAS2R5,
TASP1, TBC1D26, TBC1D28, TBC1D8, TBCB, TBCE, TBXA2R, TBXAS1, TCEAL5, TCERG1L, TCHH, TCOF1, TCP10L2, TCP10L3, TCP11L2, TDRD5, TDRD6, TDRD7, TDRKH, TEAD2, TEK, TEKT4, TERB1, TESK1, TESPA1,
TET1, TET3, TEX10, TFAP2D, TFEC, TG, TGFBRAP1, THBS1, THBS3, THOC1, THSD4, THSD7A, THSD7B, THUMPD2, TIFAB, TIMD4, TJP1, TKTL2, TLE4, TLE6, TLL1, TLL2, TLN1, TLN2, TLR10,
TLR4, TLX3, TM4SF20, TM4SF5, TM6SF2, TMC2, TMCC1, TMEM109, TMEM131, TMEM131L, TMEM135, TMEM168, TMEM202, TMEM225, TMEM45A, TMEM63B, TMEM71, TMEM78, TMEM86B, TMPRSS11F, TMX4, TNFAIP3, TNFRSF10B, TNFRSF1A, TNFRSF8,
TNKS, TNPO3, TNRC18, TNRC6B, TOGARAM2, TP53, TPH2, TPI1, TPO, TPR, TPST2, TRAFD1, TRAK1, TRAK2, TRAPPC10, TRAPPC6A, TRAPPC6B, TRAPPC8, TRHDE, TRIM14, TRIM24, TRIM29, TRIM37, TRIM39, TRIM43,
TRIM46, TRIM50, TRIM51, TRIM59, TRIML2, TRIO, TRIOBP, TRPM2, TRPM7, TRPV3, TRPV6, TSC22D1, TSEN34, TSHB, TSHZ1, TSPAN13, TSPYL2, TTBK1, TTC21A, TTC28, TTN, TUBB8, TUFT1, TXLNB, TXNDC11,
TXNDC16, TXNRD3, TYRP1, TYW1, UACA, UBAC1, UBAP2L, UBASH3A, UBASH3B, UBE2J1, UBE2Z, UBE3A, UBN2, UBQLN4, UBR1, UBR4, UBR5, UBTF, UGT2A1, UGT2B11, UGT8, UNC13C, UNC13D, UNC45B, UNC5B,
UNC5C, UNC5D, UNC79, UNC80, UNKL, UPRT, UQCRC1, URGCP, USF1, USF3, USH1C, USH1G, USH2A, USP1, USP12, USP15, USP24, USP26, USP31, USP32, USP33, USP34, USP49, USP6, UTP20,
VAV3, VCAM1, VCF2, VIT, VPS13B, VPS26B, VPS26C, VPS35, VPS4A, VPS54, VSIG10, VSTM1, VSTM2A, VWA3B, VWCE, VWF, WARS2, WASF1, WASHC5, WDFY4, WDPCP, WDR11, WDR24, WDR49, WDR72,
WDR73, WDR86, WDR87, WDR88, WDR97, WDSUB1, WIPF3, WLS, WNT3, WNT7A, WWP2, XIRP1, XIRP2, XPO7, XRCC5, YARS2, YEATS2, YIPF3, YIPF4, YTHDC1, YTHDF2, ZBTB18, ZBTB4, ZBTB40, ZC3H12A,
ZC3H12C, ZC3HC1, ZCCHC4, ZDBF2, ZDHHC16, ZDHHC4, ZEB1, ZEB2, ZFAND2A, ZFAT, ZFHX2, ZFHX4, ZFP64, ZFYVE28, ZGPAT, ZHX1, ZIC1, ZIM2, ZIM3, ZMAT2, ZMIZ2, ZMYM1, ZNF16, ZNF160, ZNF197,
ZNF256, ZNF26, ZNF264, ZNF275, ZNF28, ZNF280B, ZNF280C, ZNF280D, ZNF30, ZNF302, ZNF324B, ZNF334, ZNF354C, ZNF385D, ZNF407, ZNF423, ZNF438, ZNF441, ZNF462, ZNF479, ZNF480, ZNF493, ZNF496, ZNF529, ZNF530,
ZNF534, ZNF536, ZNF560, ZNF572, ZNF583, ZNF587, ZNF594, ZNF597, ZNF600, ZNF610, ZNF611, ZNF616, ZNF638, ZNF662, ZNF667, ZNF677, ZNF679, ZNF680, ZNF683, ZNF7, ZNF736, ZNF750, ZNF75D, ZNF773, ZNF774,
ZNF780A, ZNF8, ZNF80, ZNF816, ZNF827, ZNF831, ZNF844, ZNF850, ZNF875, ZP4, ZRANB3, ZSCAN2, ZSWIM5, ZUP1, ZXDA, ZYG11A

Gene set: NCI-H2110
disease: non-small cell lung cancer (lung primary) (Cell Line Ontology, CLO_0008054)
